GO term: calcium ion sensor activity
Species: Canis lupus familiaris
Database: Gene Ontology annotations
Description: Binding to and responding, e.g. by conformational change, to changes in the cellular level of calcium ions (Ca2+).
Identifier: GO:0061891
Parent terms: is a metal ion sensor activity
Aspect: molecular function
Evidence codes: IBA biological aspect of ancestor; IEA electronic annotation

Genes annotated directly (6):
- EFHD1 (EF-hand domain family member D1): enables, IBA; IEA
- MICU3 (mitochondrial calcium uptake family member 3): enables, IEA
- EFHB (EF-hand domain family member B): enables, IBA; IEA
- MICU2 (mitochondrial calcium uptake 2): enables, IEA
- EFCAB9 (EF-hand calcium binding domain 9): enables, IBA; IEA
- MICU1 (mitochondrial calcium uptake 1): enables, IEA

Genes annotated directly: enables, IBA (9):
LOC489080, SYT10, SYT11, SYT13, SYT2, SYT3, SYT4, SYT6, SYT8
